smooth muscle cell proliferation
Homo sapiens, miEAA, miRPathDB GO Biological process mature

microRNAs (59):
hsa-let-7c-5p, hsa-miR-133a-3p, hsa-miR-21-5p, hsa-miR-495-3p, hsa-miR-223-3p, hsa-miR-203a-5p, hsa-miR-6826-5p, hsa-miR-9-5p, hsa-miR-3927-5p, hsa-miR-135a-5p, hsa-miR-132-3p, hsa-miR-203a-3p, hsa-miR-29a-3p, hsa-miR-1-3p, hsa-miR-224-5p, hsa-miR-218-5p, hsa-let-7a-5p, hsa-miR-130a-3p, hsa-miR-125a-5p, hsa-miR-133b, hsa-miR-100-5p, hsa-miR-206, hsa-miR-138-5p, hsa-miR-520d-5p, hsa-miR-202-3p,
hsa-miR-140-5p, hsa-miR-148a-3p, hsa-miR-200b-3p, hsa-miR-199a-3p, hsa-miR-34a-5p, hsa-miR-98-5p, hsa-miR-101-3p, hsa-miR-524-5p, hsa-miR-892b, hsa-miR-152-3p, hsa-miR-19a-3p, hsa-miR-451a, hsa-miR-125b-1-3p, hsa-miR-6074, hsa-miR-200a-3p, hsa-miR-148b-3p, hsa-miR-145-5p, hsa-miR-221-3p, hsa-miR-125b-5p, hsa-miR-491-5p, hsa-miR-29b-3p, hsa-miR-22-3p, hsa-miR-198, hsa-miR-155-5p, hsa-miR-146a-5p,
hsa-miR-143-3p, hsa-miR-204-5p, hsa-miR-23a-3p, hsa-miR-26a-5p, hsa-miR-638, hsa-miR-29c-3p, hsa-miR-429, hsa-miR-106a-5p, hsa-miR-17-5p
